Disease: trichorhinophalangeal syndrome type I
Species: Danio rerio
Database: Alliance of Genome Resources disease annotations
Description: A syndrome that is characterized by short stature, sparse hair, a bulbous nasal tip and cone-shaped epiphyses (the growing ends of bones), as well as severe generalized shortening of all finger and toe bones (brachydactyly).
Identifier: DOID:14743
Synonyms: Giedion syndrome; Sugio-Kajii syndrome; trichorhinophalangeal (TRP) syndrome 1; trichorhinophalangeal dysplasia 1; trichorhinophalangeal dysplasia type I; trichorhinophalangeal syndrome type 1
Parent terms: is a autosomal dominant disease; is a hair disease; is a Trichorhinophalangeal Syndrome
Evidence codes: IEA electronic annotation

Associated genes (1):
- trps1 (trichorhinophalangeal syndrome I): implicated via orthology, IEA based on TRPS1 (Hsa), Trps1 (Mmu)
